GO term: positive regulation of protein serine/threonine kinase activity
Species: Drosophila melanogaster
Database: Gene Ontology annotations
Description: Any process that increases the rate, frequency, or extent of protein serine/threonine kinase activity.
Identifier: GO:0071902
Parent terms: is a positive regulation of protein kinase activity; is a regulation of protein serine/threonine kinase activity
Child terms with annotated genes: positive regulation of MAP kinase activity (1)
Aspect: biological process
Evidence codes: IDA direct assay; IMP mutant phenotype

Genes annotated directly (4):
- fry (furry): involved in, IMP PMID:32022690
- Rho1 (Rho1): involved in, IDA PMID:10323867
- Rac1 (Rac1): involved in, IDA PMID:10323867
- Schip1 (Schwannomin interacting protein 1): involved in, IMP PMID:26954546

Further genes annotated to more specific terms (1):
Cka
